Disease: growth hormone insensitivity syndrome with immune dysregulation 1
Species: Rattus norvegicus
Database: Rat Genome Database disease ontology annotations
Description: A syndrome that is characterized by short stature due to insensitivity to growth hormone and that has material basis in homozygous mutation in the STAT5B gene on chromosome 17q21.
Identifier: DOID:0080836
Synonyms: GHISID1; growth hormone insensitivity due to postreceptor defect; growth hormone insensitivity syndrome with immune dysregulation 1, autosomal recessive; growth hormone insensitivity with immune dysregulation 1; growth hormone insensitivity with immune dysregulation 1, autosomal recessive; growth hormone insensitivity with immunodeficiency
Parent terms: is a autosomal recessive disease; is a Growth Hormone Insensitivity with Immune Dysregulation
Evidence codes: ISO sequence orthology

Genes annotated directly (2):
- Ercc6l2 (ERCC excision repair 6 like 2): ISO from ClinVar PMID:25741868
- Stat5b (signal transducer and activator of transcription 5B): ISO from OMIM; ISO from ClinVar PMID:15827093; ISO from CTD PMID:17030597
